# decreased centromeric outer repeat transcript level

Organism: Schizosaccharomyces pombe
Source: PomBase single-locus phenotype annotations

A cell phenotype observed in the vegetative growth phase of the life cycle in which RNAs transcribed from the centromere outer repeat region are present at lower levels than normal.

Genes whose perturbation gives this phenotype (12):
- swi6 (heterochromatin (HP1) family chromodomain protein Swi6): swi6delta (deletion, transcript expression level) PMID:19111658
- clr2 (SHREC complex subunit Clr2): clr2delta (deletion, transcript expression level) PMID:19111658
- mit1 (SHREC complex ATP-dependent chromatin remodeller Mit1): mit1delta (deletion, transcript expression level) PMID:19111658
- tri1 (CAF1 family ribonuclease): tri1delta (deletion, transcript expression level) PMID:24095277
- chp2 (heterochromatin (HP1) family chromodomain protein Chp2): chp2delta (deletion, transcript expression level) PMID:19111658
- clr1 (SHREC complex intermodule linker subunit Clr1): clr1delta (deletion, transcript expression level) PMID:19111658
- chp1 (heterochromatin (HP1) family chromodomain protein Chp1): chp1delta (deletion, transcript expression level) PMID:19111658
- eri1 (double-strand siRNA ribonuclease Eri1): eri1delta (deletion, transcript expression level) PMID:16797182
- leo1 (RNA polymerase II-associated Paf1 complex protein Leo1): leo1delta (deletion, transcript expression level) PMID:26518661
- alm1 (nucleoporin Alm1): alm1delta (deletion, microscopy) PMID:28974540
- red1 (protein Red1): red1delta (deletion, transcript expression level) PMID:24713849
- clr3 (class 2 histone deacetylase Clr3): clr3delta (deletion, transcript expression level) PMID:19111658

Further genes annotated to more specific terms (38):
- ago1 (argonaute)
- arb1 (argonaute inhibitor protein 1)
- arb2 (argonaute binding protein 2)
- cdc20 (DNA polymerase epsilon catalytic subunit Cdc20)
- cdc28 (ATP-dependent RNA helicase Cdc28)
- cid12 (poly(A) polymerase Cid12)
- cid14 (TRAMP complex poly(A) polymerase subunit Cid14)
- cid16 (poly(A) polymerase Cid16)
- clr4 (histone lysine H3-K9 methyltransferase (Suv39) Clr4)
- dcr1 (dicer)
- dri1 (RNA-binding protein involved in heterochromatin assembly Dri1)
- dsh1 (protein dsh1)
- epe1 (Jmjc domain-containing protein Epe1)
- ers1 (RNA-silencing factor Ers1)
- hsp90 (Hsp90 chaperone)
- lsd1 (histone demethylase SWIRM1)
- lsd2 (histone demethylase SWIRM2)
- mas5 (DNAJ domain-containing protein Mas5)
- mlo3 (RNA-binding protein Mlo3)
- mms19 (TFIIH regulator Mms19)
- mug174 (coilin Mug174)
- pac1 (double-strand-specific ribonuclease Pac1)
- pir2 (C2H2-type zinc finger domain-containing protein)
- prp10 (U2 snRNP-associated protein SF3B1)
- prp12 (U2 snRNP-associated protein)
- prp16 (ATP-dependent RNA helicase Prp16)
- prp5 (Prp19 complex WD repeat protein Prp5)
- rdp1 (RNA-directed RNA polymerase (RDRC) Rdp1)
- rpb2 (DNA-directed RNA polymerase II subunit Rpb2)
- saf1 (splicing-associated factor Saf1)
- saf5 (protein saf5)
- sde2 (splicing regulator Sde2)
- set3 (putative histone H3 lysine methyltransferase Set3)
- sgf73 (SAGA complex deubiquitinating submodule subunit Sgf73)
- smd3 (Sm snRNP core protein Smd3)
- stc1 (CLRC complex-Argonaute linker protein Stc1)
- tas3 (RITS complex subunit 3)
- tgs1 (RNA methyltransferase Tgs1)

Identifier: FYPO:0003094
Synonyms: decreased accumulation of non-coding outer repeat transcripts; decreased centromere outer repeat transcript level; decreased centromeric outer repeat transcript level during vegetative growth; decreased centromeric outer repeat-derived transcript level; decreased level of centromeric outer repeat transcripts; reduced centromeric outer repeat transcript level
Parent terms: is a decreased RNA level during vegetative growth
Child terms with annotated genes: centromeric outer repeat transcripts absent (17); decreased centromeric outer repeat transcript-derived siRNA level (38); decreased spliced cen-dg RNA level (2)
